Familial renal cell carcinoma
Homo sapiens, Enrichr library Rare Diseases GeneRIF ARCHS4 Predictions

Set type: genes associated with a disease
Resource: https://www.ncbi.nlm.nih.gov/gene/about-generif

Genes (200):
AC008686.1, AC013461.1, ACAT1, ACY1, ADK, ADPRHL1, ADSS1, AFG3L2, AFTPH, AIFM2, ALAS1, AMPD1, ANKRD23, ANXA7, APOBEC2, ARHGEF10, ARK2C, ASB10, ATF6, ATP5F1C, ATP5MC1, ATP5PB, ATP5PF, ATP6V1E1, BCAP31,
BPNT1, BRPF1, C10orf71, CBR1, CCT3, CCT5, CD320, CFAP251, CHCHD2, CISD3, CKM, CKMT2, CLIC5, CMBL, COMMD4, COX6A2, CS, CSAG1, CSRP3, CYC1, CYCS, DCAF13P1, DCAF13P3, DHRS11, DLAT,
DLD, DNASE1, ECHS1, EIF2S1, EMC7, ESRRA, ETFA, FADS3, FAM47E-STBD1, FAM86KP, FANCG, FBXL17, FBXO40, FEM1A, FIS1, FITM1, FKBP9P1, GCM1, GDPGP1, GGT2P, GHITM, GLRX2, GOLM2, GOT1, GOT2,
HADHB, HAX1, HIBADH, HJV, HS3ST1, HSDL2, HSPB8, IDH3A, JPH2, KLHL38, LDB3, LDHD, LIN52, LMOD2, LRRC14B, LRRC39, LSM3, MAGEA3, MAGEA6, MAOA, MB, MDH2, MLIP, MMAB, MRPL24,
MRPL37, MRPS10, MRPS15, MRPS22, MRPS24, MYBPC2, MYL3, MYOT, MYOZ1, MYPN, NDUFB9, NDUFS1, NDUFV2, NME1, NUDT19, OAT, PACSIN3, PCBD1, PDHX, PEPD, PERM1, PFKFB1, PGM1, PHB1, PHKA1,
PHYH, PLS1, PMPCAP1, POPDC3, PPA1, PPIA, PPIC, PRDX1, PRDX3, PRELID3B, PSG10P, PSMA4, PSMA5, PSMA7, PSMB2, PSMC2, PSMD11, PTGER1, PYGM, RBM22P2, RP11-329N22.2, RP11-37J13.1, RP11-393I2.2, RP11-64B16.2, RP13-1056D16.2,
RPL3L, RPSAP45, S1PR2, SBDS, SDHA, SGCA, SINHCAFP3, SIX1, SLC25A4, SLC25A5, SLC2A4, SLC31A1, SMCO1, SOD1, SPINT2, SPR, STBD1, STRA13, SUCLG2, SYNPO2L, TCAP, TIMM17A, TMEM141, TMEM14C, TMEM38A,
TMEM52, TMOD4, TMPRSS11GP, TNNC1, TNNT1, TOMM22, TRIM54, TTC17, TTL, TXLNB, TXN, TXN2, UAP1, UBQLN4P1, UFD1, UQCC1, UQCRC1, UQCRFS1, UQCRH, VDAC1, VDAC1P8, VDAC2, WI2-1896O14.1, ZDHHC4, ZNF493
